FSD1 (Homo sapiens): relations recorded in curated interaction databases

FSD1 interacts with AGFG1 (BioGRID) [PMID 26186194]; AIDA (IntAct/BioGRID) [PMID 26186194, 28514442, 33961781]; ARHGAP1 (IntAct/BioGRID) [PMID 26186194, 28514442, 33961781]; ARL2BP (IntAct/BioGRID) [PMID 26186194, 28514442, 33961781]; ARPIN (IntAct/BioGRID) [PMID 26186194, 28514442, 33961781]; BIRC2 (BioGRID) [PMID 26186194, 33961781]; BLVRB (IntAct/BioGRID) [PMID 26186194, 28514442]; CDK5 (HPRD) [PMID 12154070]; CHAC2 (IntAct/BioGRID) [PMID 26186194, 28514442, 33961781]; CHMP4A (BioGRID) [PMID 33961781]; CHRAC1 (IntAct/BioGRID) [PMID 28514442]; CTH (IntAct/BioGRID) [PMID 26186194, 28514442, 33961781]; DDAH1 (IntAct/BioGRID) [PMID 28514442]; DENR (IntAct/BioGRID) [PMID 26186194, 28514442]; DISC1 (BioGRID) [PMID 33961781]; EEPD1 (IntAct/BioGRID) [PMID 26186194, 28514442, 33961781]; EFHD1 (IntAct/BioGRID) [PMID 26186194, 28514442, 33961781]; EFHD2 (IntAct/BioGRID) [PMID 28514442, 33961781]; EHD4 (BioGRID) [PMID 26186194]; ENG (IntAct/BioGRID) [PMID 31540324]; ETF1 (BioGRID) [PMID 26186194]; FAHD1 (IntAct/BioGRID) [PMID 26186194, 28514442]; FBXO46 (IntAct/BioGRID) [PMID 26186194, 28514442]; FTL (BioGRID) [PMID 33961781]; FTO (IntAct/BioGRID) [PMID 28514442, 33961781].
FSD1 interacts with GAMT (IntAct/BioGRID) [PMID 28514442, 33961781]; GNG5 (IntAct/BioGRID) [PMID 26186194, 28514442]; HDHD2 (IntAct/BioGRID) [PMID 28514442, 33961781]; HMGCS1 (IntAct/BioGRID) [PMID 26186194, 28514442, 33961781]; IFITM1 (BioGRID) [PMID 34709727]; KRT16 (BioGRID) [PMID 33961781]; LZIC (IntAct/BioGRID) [PMID 28514442, 33961781]; MAPT (IntAct) [PMID 35063084]; MCTS1 (IntAct/BioGRID) [PMID 26186194, 28514442]; MEAK7 (BioGRID) [PMID 26186194]; MIB1 (IntAct/BioGRID) [PMID 26186194, 28514442, 33961781]; NAA50 (BioGRID) [PMID 26186194, 33961781]; NAP1L1 (IntAct/HPRD) [PMID 16169070]; NCS1 (BioGRID) [PMID 26186194, 33961781]; NTRK1 (BioGRID) [PMID 25921289]; PAK1 (IntAct/BioGRID) [PMID 28514442, 33961781]; PAK2 (IntAct/BioGRID) [PMID 26186194, 28514442, 33961781]; PDXP (BioGRID) [PMID 33961781]; PEX14 (IntAct/BioGRID) [PMID 35044719]; PKM (IntAct) [PMID 24606918]; PLS1 (IntAct/BioGRID) [PMID 28514442, 33961781]; PMVK (IntAct/BioGRID) [PMID 28514442]; PPP1R16A (IntAct/BioGRID/HPRD) [PMID 16169070]; PRRC1 (IntAct/BioGRID) [PMID 26186194, 28514442]; PTPN11 (IntAct/BioGRID) [PMID 26186194, 28514442, 33961781].
FSD1 interacts with PTRHD1 (BioGRID) [PMID 33961781]; PYGB (BioGRID) [PMID 26186194]; SCLT1 (IntAct/BioGRID) [PMID 26638075]; SERPINB1 (IntAct/BioGRID) [PMID 26186194, 28514442, 33961781]; SNCA (BioGRID) [PMID 26186194, 33961781]; SPECC1L (IntAct/BioGRID) [PMID 26186194, 28514442]; SRC (IntAct/BioGRID) [PMID 26186194, 28514442, 33961781]; STAMBP (BioGRID) [PMID 33961781]; STX4 (BioGRID) [PMID 34079125]; TCEA1 (BioGRID) [PMID 26186194]; TES (IntAct/BioGRID) [PMID 28514442]; TRIM36 (BioGRID) [PMID 34079125]; TRIM67 (BioGRID) [PMID 36215168]; TTLL12 (BioGRID) [PMID 26186194]; UBE2D2 (IntAct/BioGRID) [PMID 26186194, 28514442]; UBE2E3 (BioGRID) [PMID 26186194, 33961781]; UBE2T (BioGRID) [PMID 33961781]; UBFD1 (IntAct/BioGRID) [PMID 26186194, 28514442, 33961781]; UBLCP1 (IntAct/BioGRID) [PMID 26186194, 28514442, 33961781]; VCP (BioGRID) [PMID 29599191]; VTA1 (IntAct/BioGRID) [PMID 26186194, 28514442]; YWHAH (IntAct/BioGRID) [PMID 36931259].